Dilated left subclavian artery
Homo sapiens, Human Phenotype Ontology gene annotations

Abnormally increased caliber of the left subclavian artery.

Identifier: HP:0031252
Parent terms: is a Abnormal subclavian artery morphology

Genes with this phenotype in their diseases (2):
- ACTA2 (actin alpha 2, smooth muscle): multisystemic smooth muscle dysfunction syndrome (OMIM:613834, 1/5)
- TGFBR2 (transforming growth factor beta receptor 2): Loeys-Dietz syndrome 2 (OMIM:610168, 3/10)
